Organism: Homo sapiens
Source: miEAA, GO Annotations indirect mature

microRNAs (1):
- hsa-miR-16-5p

microRNA set: otolith mineralization (GO:0045299)
